Organism: Candida albicans SC5314
Source: Gene Ontology annotations
Aspect: biological process
Evidence codes: IBA biological aspect of ancestor

Genes annotated directly (1):
- CAALFM_C107280CA (TFIIH complex subunit): involved in, IBA

GO term: nucleotide-excision repair, preincision complex assembly
The aggregation, arrangement and bonding together of proteins on DNA to form the multiprotein complex involved in damage recognition, DNA helix unwinding, and endonucleolytic cleavage at the site of DNA damage. This assembly occurs before the phosphodiester backbone of the damaged strand is cleaved 3' and 5' of the site of DNA damage.
Identifier: GO:0006294
Synonyms: nucleotide-excision repair, preincision complex formation
Parent terms: is a protein-DNA complex assembly; part of nucleotide-excision repair
